CERS1 (Homo sapiens): relations recorded in MSigDB transcription factor motif sets

CERS1 has its expression controlled by GCM1; HNF1A; LEF1; NF1; SMAD4; VDR.